poly(ADP-ribose) glycohydrolase activity
Canis lupus familiaris, Gene Ontology annotations

Catalysis of the hydrolysis of poly(ADP-ribose) at glycosidic (1''-2') linkage of ribose-ribose bond to produce free ADP-ribose.

Identifier: GO:0004649
Parent terms: is a hydrolase activity, hydrolyzing O-glycosyl compounds
Aspect: molecular function
Evidence codes: IEA electronic annotation

Genes annotated directly (1):
- ADPRS (ADP-ribosylserine hydrolase): enables, IEA
